Tityus macrochirus: curated Gene Ontology annotations
Source: UniProt-GOA
Evidence codes: IDA direct assay

extracellular region (cellular component, GO:0005576)
- C0HLM1 (Toxin Tma3): located in, IDA PMID:31402191
- C0HLM0 (Toxin Tma2): located in, IDA PMID:31402191
- C0HLL9 (Beta-mammal toxin Tma1): located in, IDA PMID:31402191

defense response to insect (biological process, GO:0002213)
- C0HLM1: involved in, IDA PMID:31402191
- C0HLM0: involved in, IDA PMID:31402191

defense response to other organism (biological process, GO:0098542)
- C0HLL9: involved in, IDA in interaction with taxon 9606 PMID:31402191

venom-mediated inhibition of voltage-gated sodium channel activity (biological process, GO:0044493)
- C0HLM1: NOT involved in, IDA in interaction with taxon 9606 PMID:31402191; involved in, IDA PMID:31402191
- C0HLM0: NOT involved in, IDA in interaction with taxon 9606 PMID:31402191; involved in, IDA PMID:31402191
- C0HLL9: involved in, IDA in interaction with taxon 9606 PMID:31402191

toxin activity (molecular function, GO:0090729)
- C0HLM1: enables, IDA PMID:31402191
- C0HLM0: enables, IDA PMID:31402191
- C0HLL9: enables, IDA PMID:31402191
